# ACTR6

Organism: Homo sapiens
Source: miEAA, miRTarBase mature

microRNAs (3):
- hsa-miR-568
- hsa-miR-5692a
- hsa-miR-6507-5p
